interleukin-12 alpha subunit binding
Gallus gallus, Gene Ontology annotations

Binding to the alpha subunit of interleukin-12.

Identifier: GO:0042164
Synonyms: CLMFp35 binding; IL-12A binding; IL-12p35 binding; NKSFp35 binding
Parent terms: is a interleukin-12 binding
Aspect: molecular function
Evidence codes: IBA biological aspect of ancestor; IEA electronic annotation

Genes annotated directly (2):
- CRLF2 (cytokine receptor-like factor 2): enables, IBA
- IL12B (interleukin 12B): enables, IBA; IEA
